Organism: Schizosaccharomyces pombe
Source: PomBase single-locus phenotype annotations

Genes whose perturbation gives this phenotype (4):
- cdc2 (cyclin-dependent protein kinase Cdk1/Cdc2): cdc2-3w (amino_acid_mutation, Not assayed or wild type, cell growth assay) PMID:22912829
- win1 (MAP kinase kinase kinase Win1): win1-1 (unknown, Not assayed or wild type, cell growth assay) PMID:22912829
- wis4 (MAP kinase kinase kinase Wis4): wis4delta (deletion, cell growth assay) PMID:22912829
- mcs4 (response regulator Mcs4): mcs4delta (deletion, cell growth assay) PMID:22912829

Phenotype: normal growth on arsenate
A phenotype in which vegetative cell population growth is normal (i.e. indistinguishable from wild type) in a medium containing arsenate ions.
Identifier: FYPO:0002807
Synonyms: normal cell population growth in presence of arsenate; normal cell population growth on arsenate; normal cell population growth on arsenate ion; normal growth on arsenate ions; normal vegetative cell population growth on arsenate
Parent terms: is a normal vegetative cell population growth
